GO term: vitamin-K-epoxide reductase (warfarin-sensitive) activity
Species: Drosophila melanogaster
Database: Gene Ontology annotations
Description: Catalysis of the reaction: phylloquinol + a protein with a disulfide bond = phylloquinone + a protein with reduced L-cysteine residues.
Identifier: GO:0047057
Parent terms: is a oxidoreductase activity, acting on CH or CH2 groups, disulfide as acceptor
Aspect: molecular function
Evidence codes: IBA biological aspect of ancestor; IEA electronic annotation; ISS sequence or structural similarity

Genes annotated directly (1):
- Vkor (Vitamin-K epoxide reductase): enables, IEA; ISS; IBA; ISS PMID:15276181
